Organism: Caenorhabditis elegans
Source: Gene Ontology annotations
Aspect: molecular function
Evidence codes: IBA biological aspect of ancestor; IDA direct assay; IEA electronic annotation; IMP mutant phenotype

Genes annotated directly (5):
- bli-3 (Dual oxidase 1): enables, IDA PMID:11514595; IDA PMID:19460756; IEA
- ctl-2 (Peroxisomal catalase 1): enables, IDA PMID:10691967
- mlt-7: enables, IDA PMID:19406744; IEA; IBA
- prdx-6 (Thioredoxin domain-containing protein): enables, IBA; IEA
- skpo-1: enables, IMP (has input bli-3) PMID:24621828; IEA; IBA

Genes annotated directly: enables, IEA; IBA (13):
C46A5.4, gpx-1, gpx-2, gpx-6, gpx-7, hpx-2, K10B4.1, pxn-1, pxn-2, R08F11.7, skpo-2, skpo-3, T06D8.10

Genes annotated directly: enables, IEA (4):
- duox-2 (NAD(P)H oxidase (H2O2-forming))
- gpx-3
- gpx-4
- gpx-5

Complexes and other annotated entities (1):
- BLI-3/DOXA-1/TSP-15 dual oxidase complex: enables, IDA PMID:11514595

Further genes annotated to more specific terms (10):
gstk-2, gst-36, gst-6, ctl-1, prdx-2, gst-20, prdx-3, gstk-1, ctl-3, T07E3.3

GO term: peroxidase activity
Catalysis of the reaction: a reduced substrate + ROOH = an oxidized substrate + ROH + H2O.
Identifier: GO:0004601
Synonyms: peroxidase reaction
Parent terms: is a antioxidant activity; is a oxidoreductase activity, acting on peroxide as acceptor
Child terms with annotated genes: catalase activity (3); glutathione peroxidase activity (11); phospholipid-hydroperoxide glutathione peroxidase activity (1); peroxiredoxin activity (3); lactoperoxidase activity (5)
